Organism: Homo sapiens
Source: Harmonizome dataset GeneRIF Biological Term Annotations
Set type: biological term
Association: gene-biological term associations from literature-supported statements describing functions of genes
Measurement: association by literature curation

Genes (7):
- AICDA (activation induced cytidine deaminase)
- ERCC6L (ERCC excision repair 6 like DNA helicase)
- KCNK10 (potassium two pore domain channel subfamily K member 10)
- KRT12 (keratin 12)
- MAP3K20 (mitogen-activated protein kinase kinase kinase 20)
- MAPK8 (mitogen-activated protein kinase 8)
- TAOK1 (TAO kinase 1)

Gene set: offtarget
